GO term: regulation of membrane potential
Species: Homo sapiens
Database: Gene Ontology annotations
Description: Any process that modulates the establishment or extent of a membrane potential, the electric potential existing across any membrane arising from charges in the membrane itself and from the charges present in the media on either side of the membrane.
Identifier: GO:0042391
Parent terms: is a regulation of biological quality
Child terms with annotated genes: action potential (108); regulation of membrane depolarization (50); stabilization of membrane potential (2); negative regulation of membrane potential (12); positive regulation of membrane potential (12); regulation of mitochondrial membrane potential (59); membrane depolarization (58); regulation of resting membrane potential (11); regulation of postsynaptic membrane potential (98); membrane hyperpolarization (5); regulation of membrane repolarization (40); membrane repolarization (29); regulation of cardiac muscle cell membrane potential (7); modulation of excitatory postsynaptic potential (49); modulation of inhibitory postsynaptic potential (9); regulation of action potential (70); regulation of presynaptic membrane potential (28); regulation of membrane hyperpolarization (4)
Aspect: biological process
Further genes annotated only to more specific terms: 359
Evidence codes: IBA biological aspect of ancestor; IDA direct assay; IEA electronic annotation; IMP mutant phenotype; ISS sequence or structural similarity; NAS non-traceable author statement

Genes annotated directly (36):
- HCN1 (hyperpolarization activated cyclic nucleotide gated potassium channel 1): involved in, IMP PMID:22748890
- WWP2 (WW domain containing E3 ubiquitin protein ligase 2): involved in, IDA PMID:17289006
- KCNA5 (potassium voltage-gated channel subfamily A member 5): involved in, IDA PMID:1986382; IEA
- ACTN2 (actinin alpha 2): involved in, IMP PMID:10812072
- CACNA1G (calcium voltage-gated channel subunit alpha1 G): involved in, IDA PMID:21084288
- SLC39A8 (solute carrier family 39 member 8): involved in, IMP PMID:18390834
- NEDD4 (NEDD4 E3 ubiquitin protein ligase): involved in, IDA PMID:17289006
- ABCB5 (ATP binding cassette subfamily B member 5): involved in, IDA PMID:12960149
- CACNA1H (calcium voltage-gated channel subunit alpha1 H): involved in, IDA PMID:21084288
- SCN2B (sodium voltage-gated channel beta subunit 2): involved in, NAS PMID:35301303
- SLC4A8 (solute carrier family 4 member 8): acts upstream of or within, IDA PMID:11133997; IDA PMID:18577713
- SLC4A4 (solute carrier family 4 member 4): acts upstream of, IDA PMID:10069984; IDA (occurs in CL:0005886) PMID:15273250; ISS (occurs in astrocyte of the cerebral cortex; occurs in hippocampal formation) PMID:21976511
- POPDC3 (popeye domain cAMP effector 3): involved in, ISS; IBA
- GRIK3 (glutamate ionotropic receptor kainate type subunit 3): acts upstream of or within, IDA PMID:11124978 | involved in, ISS
- KCNMA1 (potassium calcium-activated channel subfamily M alpha 1): involved in, IDA PMID:7877450; IDA PMID:7993625; IBA
- DLG1 (discs large MAGUK scaffold protein 1): involved in, IDA PMID:12970345
- LRRK2 (leucine rich repeat kinase 2): involved in, IMP PMID:21159966; IEA
- SCN4B (sodium voltage-gated channel beta subunit 4): involved in, NAS PMID:35301303
- GRIN1 (glutamate ionotropic receptor NMDA type subunit 1): involved in, IDA PMID:17047094; IDA PMID:7679115; IDA PMID:7685113; IBA; 1 more
- KCNA1 (potassium voltage-gated channel subfamily A member 1): involved in, IMP PMID:19307729
- GLRA1 (glycine receptor alpha 1): acts upstream of or within, IMP PMID:7920629
- SCN3B (sodium voltage-gated channel beta subunit 3): involved in, NAS PMID:35301303
- CAV3 (caveolin 3): involved in, IDA PMID:21084288; IBA
- SCN1B (sodium voltage-gated channel beta subunit 1): involved in, NAS PMID:35301303
- KCNQ1 (potassium voltage-gated channel subfamily Q member 1): involved in, IDA PMID:17289006; IEA
- HCN2 (hyperpolarization activated cyclic nucleotide gated potassium and sodium channel 2): involved in, IMP PMID:22748890
- KIF5B (kinesin family member 5B): involved in, IDA PMID:19675065
- NEDD4L (NEDD4 like E3 ubiquitin protein ligase): involved in, IDA PMID:17289006
- HCN3 (hyperpolarization activated cyclic nucleotide gated potassium channel 3): involved in, IMP PMID:22748890
- KCNH2 (potassium voltage-gated channel subfamily H member 2): involved in, IDA PMID:21463633; IDA PMID:8587608
- KCNJ11 (potassium inwardly rectifying channel subfamily J member 11): involved in, IDA PMID:18073297
- KCNJ13 (potassium inwardly rectifying channel subfamily J member 13): involved in, IMP PMID:9620703
- SCN7A (sodium voltage-gated channel alpha subunit 7): involved in, NAS PMID:35301303
- HCN4 (hyperpolarization activated cyclic nucleotide gated potassium channel 4): involved in, IMP PMID:22748890
- CHRNA1 (cholinergic receptor nicotinic alpha 1 subunit): acts upstream of or within, IMP PMID:9221765 | involved in, IMP PMID:8872460; IEA
- KCNE1 (potassium voltage-gated channel subfamily E regulatory subunit 1): involved in, IDA PMID:17289006

Genes annotated directly: involved in, IBA (12):
- CHRFAM7A (CHRNA7 (exons 5-10) and FAM7A (exons A-E) fusion)
- CHRNA7 (cholinergic receptor nicotinic alpha 7 subunit)
- KCNH1 (potassium voltage-gated channel subfamily H member 1)
- KCNH3 (potassium voltage-gated channel subfamily H member 3)
- KCNH4 (potassium voltage-gated channel subfamily H member 4)
- KCNH5 (potassium voltage-gated channel subfamily H member 5)
- KCNH7 (potassium voltage-gated channel subfamily H member 7)
- KCNH8 (potassium voltage-gated channel subfamily H member 8)
- PIEZO1 (piezo type mechanosensitive ion channel component 1 (Er blood group))
- PIEZO2 (piezo type mechanosensitive ion channel component 2)
- POPDC1 (popeye domain cAMP effector 1)
- POPDC2 (popeye domain cAMP effector 2)

Genes annotated directly: involved in, IEA (7):
CACNA1C, CHRNE, GBA1, GRM1, KCNK16, NALCN, SCN11A

Genes annotated directly: involved in, ISS (6):
- CHRNA3 (cholinergic receptor nicotinic alpha 3 subunit)
- CHRNA4 (cholinergic receptor nicotinic alpha 4 subunit)
- CHRNB1 (cholinergic receptor nicotinic beta 1 subunit)
- RIMS2 (regulating synaptic membrane exocytosis 2)
- RIMS3 (regulating synaptic membrane exocytosis 3)
- RIMS4 (regulating synaptic membrane exocytosis 4)

Complexes and other annotated entities (4):
- Nax cation channel complex, SCN1B-SCN2B variant: involved in, NAS PMID:35301303
- Nax cation channel complex, SCN1B-SCN4B variant: involved in, NAS PMID:35301303
- Nax cation channel complex, SCN2B-SCN3B variant: involved in, NAS PMID:35301303
- Nax cation channel complex, SCN3B-SCN4B variant: involved in, NAS PMID:35301303
